Organism: Mus musculus
Source: Mouse Genome Informatics, Mammalian Phenotype annotations of single-gene genotypes

Genes whose perturbation gives this phenotype (7):
- Ece1 (endothelin converting enzyme 1): Ece1<tm1Reh>/Ece1<tm1Reh> PMID:9649553
- Foxe3 (forkhead box E3): Foxe3<tm1Mjam>/Foxe3<tm1Mjam> PMID:26854927
- Fbln5 (fibulin 5): Fbln5<tm1Eno>/Fbln5<tm1Eno> PMID:11805834
- Efemp2 (epidermal growth factor-containing fibulin-like extracellular matrix protein 2): Efemp2<tm1.1Chu>/Efemp2<tm1.1Chu> PMID:26178373
- Ednra (endothelin receptor type A): Ednra<tm1Ywa>/Ednra<tm1Ywa> PMID:9649553
- Arhgap18 (Rho GTPase activating protein 18): Arhgap18<tm1a(KOMP)Wtsi>/Arhgap18<tm1a(KOMP)Wtsi> PMID:28701309
- Klf3 (Kruppel-like transcription factor 3 (basic)): Klf3<m1Cmhd>/Klf3<+> PMID:23874215

Further genes annotated to more specific terms (20):
Atp2a2, Atp7a, b2b1298Clo, b2b370.1Clo, b2b370Clo, b2b635Clo, Fbn1, Galnt1, Gata5, Hectd1, Hspg2, Lox, Ltbp1, Mus81, Plxnd1, Tgfb2, Tgfbr1, Tgfbr2, Thsd4, Tnf

Phenotype: abnormal ascending aorta morphology
any structural anomaly of the portion of the aorta that arises from the base of the left ventricle and extends upward to the aortic arch and from which the coronary arteries arise
Identifier: MP:0009867
Synonyms: abnormal aorta ascendens; abnormal pars ascendens aortae
Parent terms: is a abnormal thoracic aorta morphology
Child terms with annotated genes: ascending aorta hypoplasia (6); dilated ascending aorta (9); abnormal ascending aorta and coronary artery attachment (3); ascending aorta aneurysm (5); abnormal aorta bulb morphology (11)
